# congenital hydrocephalus 4

Organism: Homo sapiens
Source: Alliance of Genome Resources disease annotations
Evidence codes: IAGP association of genotype and phenotype

A congenital hydrocephalus that has material basis in heterozygous mutation in the TRIM71 gene on chromosome 3p22.

Associated genes (1):
- TRIM71 (tripartite motif containing 71): implicated, IAGP

Identifier: DOID:0070685
Synonyms: Congenital Communicating Hydrocephalus 1; HYC4; HYDCC1; TRIM71-RELATED CONDITION
Parent terms: is a autosomal dominant disease; is a congenital hydrocephalus; is a communicating hydrocephalus
